PMC4608010-srep15184-s1.xls-geneSets HAN SATB1 TARGETS-HAN SATB1 TARGETS UP
Homo sapiens, Enrichr library Rummagene signatures

Study: PMC4608010
Set type: gene sets mined from supplementary tables of open-access papers
Resource: https://rummagene.com/

Labelled up (398):
ABCD1, ABL1, ACSF2, ADAM15, ADAMTS1, ADGRE1, ADGRF1, ADGRG1, ADGRG6, ADPRM, AGPAT4, AGR2, AK4, AK4P3, AKAP1, AKR1C1, AKR1C2, AKR1C3, AKR1C4, ALDH3A2, ALDH6A1, AMFR, ANAPC5, ANKLE2, ANKRD6,
AP1G1, APOLD1, AQP3, AREG, ARRB1, ATMIN, ATP8A1, BCKDHB, BDNF, BHLHE40, BST2, C1QL1, CA12, CALB2, CAPN6, CASP1, CCDC25, CCDC69, CCL2, CCL26, CCN2, CCNE1, CCNG2, CD24, CD96,
CDC42EP3, CDC5L, CDH11, CDH2, CDK11A, CDK11B, CDS1, CEBPD, CFB, CHML, CHST11, CILK1, CLDN4, CLDN7, CLU, COIL, COL6A2, COQ5, COQ9, CPT1C, CRABP2, CRADD, CSTA, CTSB, CUL7,
CUX1, CXCL1, CXCL2, CXCL3, CYFIP2, CYP1B1, CYP2R1, DDX19A, DDX41, DENND3, DNAJB4, DNAJC12, DST, DUSP1, DVL1, DVL1P1, DYNLT2B, DYSF, ECH1, ECPAS, EEF1E1, EFEMP1, EFHD1, EGFR, EML2,
EMP1, ENPP1, EP400, EPB41, ERBB2, ERBB3, F11R, FAM174B, FAM20C, FANCI, FAXC, FBXO2, FGF13, FGF5, FHL1, FHOD1, FICD, FN1, FOXG1, FUCA1, FUT8, G0S2, GAA, GAD1, GATA6,
GBP1, GBP2, GBP3, GCN1, GEMIN2, GEMIN4, GMFG, GRWD1, GSAP, GSN, GUCY1B1, H1-10, H2AC4, H2AC8, H3-3A, H3-5, HADH, HBE1, HCFC1R1, HDAC5, HMGA1, HMGA2, HMGN5, HNRNPUL1, HSD17B8,
HTR2C, HTRA3, ICAM2, ID4, IFIT2, IFIT3, IGF2R, IGFBP4, IGFBP7, IL11, IL1B, IL6, IL7R, INHBA, INHBE, ITGA10, ITGA3, ITGA6, ITGB4, ITM2A, JUP, KAT6A, KAT7, KCNN4, KHDRBS3,
KLF3, KLF7, KLHL20, KLRC2, KLRC4, KPNB1, KRCC1, KRT81, L3MBTL1, LAGE3, LAMB3, LAMC2, LARP4B, LARP6, LDB2, LEF1, LGMN, LIF, LIMCH1, LIPA, LMCD1, LMNA, LNX1, LOX, LRRC23,
LRRC47, LRRC8B, LSM2, LSS, LZTFL1, MALL, MAST4, MATN2, MCMBP, MDC1, MECOM, METTL13, METTL25B, MFHAS1, MKRN1, MKRN4P, MMP10, MMP3, MPP1, MPP4, MPZL2, MTUS1, MXRA8, MYO10, MYO18A,
MYO6, NADK, NCOR1, NDUFAF4, NEDD9, NES, NET1, NKX2-5, NOP16, NPAS2, NPC1, NPY1R, NR2F1, NR3C2, NRG1, NRP1, NSUN7, NUDCD3, OAS1, OGFOD3, OSMR, PANK4, PAPOLA, PAPPA2, PAQR8,
PC, PCCA, PCM1, PDE10A, PDE4B, PDK2, PDSS2, PELI2, PHIP, PIGC, PIR, PKIA, PLAAT1, PLAT, PLAU, PLD3, PLLP, PMEPA1, PNPO, POLR1C, PPME1, PRKCA, PRR16, PRSS1, PRSS2,
PRSS3, PRSS3P2, PRUNE1, PSMB9, PSMC3IP, PSME3IP1, PTK6, PTK7, PTN, PXDC1, PXN, QPCT, QSER1, RABEP1, RABIF, RAD51C, RADX, RARG, RBBP4, RBL2, RCAN2, RFC5, RGCC, RGS4, RPS6,
RRAGD, RUNX2, S100A2, S100A4, SAT1, SATB1, SBNO1, SCG5, SDF4, SDHAF1, SEC14L2, SECTM1, SELENBP1, SELENOP, SENP3, SENP6, SERPINE1, SH3TC2, SHANK2, SHROOM2, SLC16A1, SLC16A5, SLC33A1, SLC38A10, SLC67A1,
SLCO1B1, SLCO1B3, SLCO1B7, SMAD6, SMARCA1, SMIM14, SNAI1, SOCS2, SOX4, SOX9, SPAG4, SPDEF, SPINT2, SPTLC3, SQLE, SQSTM1, SSBP2, ST3GAL6, STC1, STX2, STXBP6, SULT1C2, SYNJ2, SYT1, TACO1,
TCF4, TCF7L2, TCIM, TENT5A, TERF2IP, TFF1, TFPI2, TGFB1, TGFB2, TGFBI, THAP11, THSD4, TIGAR, TMEM101, TMEM132A, TMEM158, TMEM8B, TNC, TNFSF15, TNK1, TNS1, TOX2, TPK1, TRERF1, TRPV2,
TSC22D1, TSPAN13, TSR1, TUBG2, UIMC1, UTP25, VAMP4, VPS37B, VPS4A, VSNL1, VWA8, WDHD1, WIPF1, WNT7A, XPO7, ZBTB33, ZCCHC8, ZFP36L1, ZG16B, ZMYND12, ZNF23, ZNF235, ZNF395
